Ldb1 (LIM domain binding 1)
Mus musculus, TransmiR v3, ChIP-seq

Level 1: binding at a predicted promoter (119):
mmu-mir-7036b, mmu-mir-5625, mmu-mir-759, mmu-mir-138-2, mmu-mir-350, mmu-mir-137, mmu-mir-7025, mmu-mir-702, mmu-mir-7074, mmu-mir-1903, mmu-mir-7235, mmu-mir-7053, mmu-mir-8091, mmu-mir-652, mmu-mir-7653, mmu-mir-3088, mmu-mir-1668, mmu-mir-1927, mmu-mir-6966, mmu-mir-128-2, mmu-mir-7220, mmu-mir-5627, mmu-mir-1941, mmu-mir-3083b, mmu-mir-7224,
mmu-mir-429, mmu-mir-6410, mmu-mir-8116, mmu-mir-873a, mmu-mir-7687, mmu-mir-3062, mmu-mir-1970c, mmu-mir-142a, mmu-mir-219b, mmu-mir-6994, mmu-mir-126a, mmu-mir-7212, mmu-mir-6913, mmu-mir-12201, mmu-mir-6955, mmu-mir-7b, mmu-mir-1962, mmu-mir-12185, mmu-mir-1231, mmu-mir-12206, mmu-mir-1968, mmu-mir-762, mmu-mir-1938, mmu-mir-7078, mmu-mir-7669,
mmu-mir-5124a, mmu-mir-12200, mmu-mir-7063, mmu-mir-103-1, mmu-mir-9768, mmu-mir-101c, mmu-mir-3069, mmu-mir-21c, mmu-mir-7225, mmu-mir-9769, mmu-mir-6244, mmu-mir-204, mmu-mir-6903, mmu-mir-466j, mmu-mir-212, mmu-mir-135b, mmu-mir-7650, mmu-mir-6912, mmu-mir-1894, mmu-mir-6402, mmu-mir-8119, mmu-mir-132, mmu-mir-5135, mmu-mir-690, mmu-mir-3089,
mmu-mir-6236, mmu-mir-330, mmu-mir-704, mmu-mir-1932, mmu-mir-200b, mmu-mir-5126, mmu-mir-1933, mmu-mir-3086, mmu-mir-12203, mmu-mir-139, mmu-mir-7054, mmu-mir-7077, mmu-mir-6951, mmu-mir-3103, mmu-mir-1249, mmu-mir-346, mmu-mir-7037, mmu-mir-8107, mmu-mir-876, mmu-mir-6546, mmu-mir-6999, mmu-mir-1982, mmu-mir-3064, mmu-mir-200a, mmu-mir-5116,
mmu-mir-6982, mmu-mir-5615-1, mmu-mir-6961, mmu-mir-144, mmu-mir-22, mmu-mir-7084, mmu-mir-9-1, mmu-mir-7023, mmu-mir-6986, mmu-mir-7007, mmu-mir-9-3, mmu-mir-7047, mmu-mir-7213, mmu-mir-6335, mmu-mir-6928, mmu-mir-451a, mmu-mir-326, mmu-mir-3093, mmu-mir-7024

Level 2: binding at a promoter supported by high-throughput data (18):
mmu-mir-7009, mmu-mir-153, mmu-mir-3967, mmu-mir-7676-2, mmu-mir-7006, mmu-mir-7003, mmu-mir-21a, mmu-mir-423, mmu-mir-6769b, mmu-mir-6919, mmu-mir-7080, mmu-mir-7020, mmu-mir-5621, mmu-mir-6952, mmu-mir-6917, mmu-mir-486a, mmu-mir-6957, mmu-mir-7676-1
